Organism: Saccharomyces cerevisiae S288C
Source: Alliance of Genome Resources disease annotations
Evidence codes: IEA electronic annotation

Associated genes (1):
- YKE4 (Zn(2+) transporter YKE4): implicated via orthology, IEA based on SLC39A7 (Hsa)

Disease: agammaglobulinemia 9
An agammaglobulinemia that is characterized by recurrent bacterial infections associated with agammaglobulinemia and absence of circulating B cells and that has material basis in homozygous or compound heterozygous mutation in the SLC39A7 gene on chromosome 6p21.
Identifier: DOID:0081141
Synonyms: Agammaglobulinemia 9, Autosomal Recessive; agammaglobulinemia, autosomal recessive, due to SLC39A7 defect; AGM9; SLC39A7-RELATED CONDITION
Parent terms: is a autosomal recessive disease; is a agammaglobulinemia
